Organism: Homo sapiens
Source: Harmonizome dataset Biocarta Pathways
Set type: pathway
Association: protein-pathway associations from curated pathways
Measurement: association by literature curation

Genes (13):
AKT1, GRB2, HRAS, NGF, NTRK1, PDPK1, PIK3CA, PIK3R1, PLCG1, PRKCA, PRKCB, SHC1, SOS1

Gene set: trka receptor signaling pathway
Link: http://cgap.nci.nih.gov/Pathways/BioCarta/h_trkaPathway
